Organism: Homo sapiens
Source: Enrichr library DisGeNET
Set type: genes associated with a disease
Resource: https://www.disgenet.org

Genes (13):
COL11A1, COL11A2, COL2A1, COL9A1, COL9A2, LOXL3, LRP2, PLXNA2, RPS6KA3, SULT2A1, TECTA, WRN, ZAP70

Gene list: Stickler syndrome (disorder)
